indole-3-acetaldehyde reductase (NADPH) activity
Schizosaccharomyces pombe, Gene Ontology annotations

Catalysis of the reaction: indole-3-ethanol + NADP+ = (indol-3-yl)acetaldehyde + H+ + NADPH.

Identifier: GO:0047019
Parent terms: is a oxidoreductase activity, acting on the CH-OH group of donors, NAD or NADP as acceptor
Aspect: molecular function
Evidence codes: IDA direct assay; IEA electronic annotation

Genes annotated directly (1):
- SPOM_SPAC19G12.09 (NADH/NADPH-dependent indole-3-acetaldehyde reductase AKR3C2): enables, IDA PMID:16813561; IEA
